Organism: Homo sapiens
Source: Enrichr
Each entry lists genes associated with a disease.

Nystagmus congenital motor autosomal recessive: SOX3, CDR1, GJC2, SRC, DDC, CTDP1, NPHP1, SACS
Oculocutaneous albinism type 3: OCA2, TYRP1, DCT, RPE, MYO5A, TYR
Omodysplasia 1: SHH, SRI, IHH, PTCH1, GPC6, GLI1
Omsk hemorrhagic fever: OMP, MIP, MARS1, TNF, MUSK, ALK
Opsismodysplasia: INPP4B, SRC, TRIO, STAR, PTEN, INPPL1, FGF23, PHEX
Optic atrophy hearing loss and peripheral neuropathy autosomal dominant: GAN, WFS1, OPA1, OPA3, HP, ERG, ATP1A3, DNMT1
Orofaciodigital syndrome 4: SHH, TCTN3, TCTN2, TCTN1, GLI3
Oropharyngeal cancer childhood: POLE, CD4, NODAL, EGFR, MCC, TLR4, PTGS2
Orotic aciduria type 1: OMP, GAL, ASS1, VIP, UMPS
Ossicular Malformations familial: TNFRSF11A, NOG, ANKH, CHD7, TNFSF11, SIX2, SACS, EFTUD2
Otodental dysplasia: EFS, GJB3, POLE, GJB2, COL17A1, CPD, FGF3
Ovarian remnant syndrome: BCR, FH, TG, KIT, CEACAM5, TRH, AMH
PAGOD syndrome: RBP4, VEGFC, VEGFD, STRA6, VEGFA, VEGFB
Partial atrioventricular canal: EVC, ACD, MAL, PTPN11, NODAL, POLI, RAF1, SOS1
Patterned dystrophy of retinal pigment epithelium: CFH, RPE, CTNNA1, HTRA1, PRPH, BEST1, C3
Pauciarticular chronic arthritis: IRF2, IL5RA, TNF, CD3D, C3, HLA-DRB1
Penttinen-Aula syndrome: LMNA, PDGFRB, COL3A1, STAT3, ZMPSTE24
Phacomatosis pigmentokeratotica: PIK3CA, SLN, STAR, PTEN, HRAS, BRAF, KRAS, FGFR3
Phacomatosis pigmentovascularis: BCR, KIT, PALM, GNA11, SLN, STAR, GNAQ, MTOR
Phosphoribosylpyrophosphate synthetase deficiency: PNP, POMC, ATIC, ADSL, PRPS1, HPRT1, ADA, UMPS
Phyllodes tumor of the prostate: PCNA, WT1, KIT, ERBB2, MKI67, EGFR, CD34, TP53
Pili annulati: RECQL4, WNT10A, CSK, ITCH, NODAL
Pneumocystic carinii pneumonia: KL, MUC1, POLE, CD4, PIP
Polydactyly preaxial type 1: SMO, SAG, MSX1, GLI2, GLI1, GLI3
Polysyndactyly type Haas: SHH, LSS, SOX9, SOX10, PAX3
Popliteal pterygium syndrome lethal type: KRT83, IKBKB, RIPK4, CHUK, MX2, IRF6, PWP2, TP63
Post-infectious reactive arthropathy: CRP, CD4, ANG, TTL, HLA-B
Prieto X-linked mental retardation syndrome: GAL, FMR1, RPS6KA3, OTC, BCOR, PQBP1
Primary malignant melanoma of the cervix: BCR, GAN, HBM, MLANA, MIB1
Primary orthostatic tremor: REEP1, PRKN, BAD, HP, VIM, CIT
Primrose syndrome: FIBP, BBOX1, HP, ZBTB20, FIBIN
Prinzmetal's variant angina: BOLL, CCS, CAD, MAL, TTPA, PVR, NODAL
Proopiomelanocortin deficiency: POMC, MC1R, BDNF, MC4R, CRH, CTNS
Prothrombin thrombophilia: C5, BOLL, APC, TTPA, MTHFR, C2
Pseudohyperkalemia Cardiff: SLC2A1, MRO, STOM, SLC4A1, RHAG, AQP1
Pseudotrisomy 13 syndrome: FOXA2, TGIF1, SHH, SIX3, ZIC2, DISP1, GLI3
Punctate inner choroidopathy: AMN, POLE, IL10, RPE, LTA, TNF, CD68, VEGFA
Radio-ulnar synostosis type 2: MOS, CAST, ARC, FGFR1, FGFRL1, RUNX2
Red cell phospholipid defect with hemolysis: C5, CA2, HPCA, CD48, CD59, GPI, CD55
Renal dysplasia diffuse cystic: BMP4, DACH1, PKHD1, WDR19, RHD

Collection: Rare Diseases AutoRIF Gene Lists
